Organism: Homo sapiens
Source: miEAA, miRTarBase mature

microRNAs (50):
- hsa-miR-124-3p
- hsa-miR-125a-5p
- hsa-miR-125b-5p
- hsa-miR-138-5p
- hsa-miR-194-3p
- hsa-miR-202-3p
- hsa-miR-25-3p
- hsa-miR-3173-3p
- hsa-miR-32-5p
- hsa-miR-3612
- hsa-miR-363-3p
- hsa-miR-367-3p
- hsa-miR-3692-5p
- hsa-miR-4325
- hsa-miR-4443
- hsa-miR-4457
- hsa-miR-4640-5p
- hsa-miR-4652-3p
- hsa-miR-4677-3p
- hsa-miR-4679
- hsa-miR-4686
- hsa-miR-4711-5p
- hsa-miR-4722-5p
- hsa-miR-4726-5p
- hsa-miR-4743-3p
- hsa-miR-508-5p
- hsa-miR-5094
- hsa-miR-5186
- hsa-miR-5582-5p
- hsa-miR-5693
- hsa-miR-5702
- hsa-miR-6071
- hsa-miR-6165
- hsa-miR-650
- hsa-miR-6508-3p
- hsa-miR-6512-3p
- hsa-miR-661
- hsa-miR-6720-5p
- hsa-miR-6849-3p
- hsa-miR-6891-5p
- hsa-miR-6894-5p
- hsa-miR-7112-3p
- hsa-miR-766-3p
- hsa-miR-7703
- hsa-miR-7847-3p
- hsa-miR-92a-3p
- hsa-miR-92b-3p
- hsa-miR-93-3p
- hsa-miR-937-5p
- hsa-miR-939-3p

microRNA set: EIF4EBP1
